Organism: Homo sapiens
Source: miEAA, NPInter precursor

microRNAs (1):
- hsa-mir-320a

microRNA set: MARCH4
